Grus carunculatus: curated Gene Ontology annotations
Source: UniProt-GOA
Evidence codes: ISS sequence or structural similarity

mitochondrial inner membrane (cellular component, GO:0005743)
- MT-CYB (Cytochrome b): located in, ISS
